Organism: Homo sapiens
Source: Enrichr library BioPlex 2017
Set type: proteins that physically interact with the named protein or belong to its complex
Resource: http://bioplex.hms.harvard.edu/

Genes (10):
VAPA VAPB SYT11 RNF41 PCCA SRPRB SETDB1 LIMK2 SULT1A3 SPSB2

Set: TTC1
